Organism: Homo sapiens
Source: ChEA3 tissue library, urinary
Content: genes co-expressed with the factor in samples of this tissue

Co-expressed genes (300):
ZNF627, AC078899.3, RIMBP3B, PCMTD1, TBC1D5, PIK3CA, C19orf67, RP11-446H18.1, KLHL24, C2CD4B, ZNF610, VPS54, TMC5, CTD-2553L13.7, SETP5, ABCB5, ZBED8, KLHDC1, EEF1A1P14, PAN3, PUM2, RP11-262M14.2, RHOQP2, BPIFA3, RAC1P1,
FBXO11, FHIP2A, RP4-808O4.2, RP5-890O15.3, CTD-2006C1.13, RP11-1084J3.1, SNHG32, AP000857.2, H3C6, MTND2P16, RP11-76E16.2, USP12PX, RP11-66N5.2, AC004066.2, U91328.2, CLASP1, RBM14-RBM4, C2orf42, AC104389.2, ZNF565, Z95114.7, ARB2A, CH17-39B16.2, IGLVIV-65, TBCEL,
RP11-345J4.3, HSPE1P5, CUL1P1, RPL21, RP11-400K9.2, GXYLT1P2, RP11-493E3.2, TBC1D23, REXO1L12P, OR52J2P, RP11-618N24.1, AL022578.1, HPGDS, ZNF586, RP3-468K18.7, TBC1D19, DIRC1, EPC2, FZD4, PMS2P2, ZSWIM2, RPS3AP41, CNOT6L, RFPL4AP1, SNX29P1,
RP11-397J20.1, RNF111, NMNAT1P5, TRAV13-2, CYLC1, CDH19, RP11-49P4.7, CTC1, RPL12P39, SPATS1, SAXO1, MTND5P12, H2BC6, FGF6, FAM221B, RP11-342F17.2, HOXA10-HOXA9, RP11-109L13.5, FLRT2, PCDHB16, RP11-475E11.9, RP11-540D14.8, TMEM168, ZBTB41, HIPK1,
HBP1, BICRAL, CRBN, RP11-481H12.1, RP4-575N6.2, ZMYND11, C17orf78, RP11-529A4.12, TP53INP1, CERT1, KLHDC10, HES7, RP11-701H24.9, ACTN4P2, MAP4K3, H2BC7, MBNL2, KIAA0232, TRIM23, AL356053.1, RP11-616L12.4, RP3-407E4.3, SNX13, HNRNPKP2, KLHL20,
C19orf48P, CROCCP4, PMP2, PMS2P7, PAGE4, H2AC8, LA16C-306E5.1, RP11-24M17.5, RP11-552E4.3, EDEM3, MTND4LP30, CARF, PURB, CCNL1, CTD-2192J16.24, LRP6, IL5RA, BMPR2, RP11-119H12.5, KLLN, KCNA6, CSNK1G3, CTB-50E14.5, Z83313.1, HIPK3,
MAN1A2, CHTF8P1, AC069368.3, COG3, RP11-64D22.1, PSMC1P11, CENPCP1, UBR3, AD000671.6, NAA11, ZNF148, RSBN1, UST, SLFN12, RP11-154D6.2, ZNF324B, PCDH17, CTD-2623N2.3, ARHGAP12, SP3, TRAF6, ZNF25, RP11-177C12.4, DSEL, RFESD,
HNRNPKP3, MARK2P6, CRYZP2, PPP1R26P4, RP11-257K9.8, RP11-172C16.4, OPALIN, SWT1, RP11-47F1.1, SSX2B, PLCB1, PCDHGA9, RAB33B, RP11-402J7.2, C10orf105, HERC1, RP11-729L2.2, RP11-236P24.1, AC005014.5, THAP12P3, ACTG1P14, NAP1L5, SLMAP, CLPX, WDR37,
ARHGAP5, AC005559.3, NCOA2, SOS2, SLITRK1, MAGED4, AC024560.3, ANKIB1, CTD-2560C21.1, WWP1P1, CTD-2647E9.1, KANSL1L, RPE65, RP11-384B12.2, SLC31A1P1, ZNF75A, HSPB3, CTD-2554C21.1, RP11-1099M24.8, DKK2, FNIP1, VAMP4, AP000619.6, KNCN, UBE2W,
ZBED6, ZC2HC1C, DCAF17, AMYP1, SMAD4, WBP11P1, NR1D2, AC009517.2, H4C9, UBAP2, PPP4R3B, UBTFL11, EPM2AIP1, RFX3, ZNF106, TENT5A, ZNF558, EEF1A1P33, ITPR1, ZNF334, WBP1L, RPL31P58, SSX7, SCN7A, RP3-339A18.3,
CSRNP2, FBXO40, FSBP, RP11-173G21.1, LRRN3, TTC33, ADCY9, ZNF572, MFSD8, SLC25A2, ASXL2, FCHSD2, RP13-88F20.1, C11orf91, ZNF418, GOLGA2P11, SOS1, ZNF433, BZW1P1, KLHDC2, ZNF671, KRT89P, AC078899.1, SHF, UBE2NL,
ZNF14, GALC, DNAJC13, STAM2, SPATA6, RP11-1H15.1, CEP68, TMEM135, SH3GLB1, MBNL1, ZNF625, HCFC2, KRTAP12-4, NPAS3, RP11-210K20.6, GRIA1, IPO8P1, AOC4P, ZNF441, TRAV1-2, RP11-673E1.3, GPR62, RGL1, ZNF772, RP11-488L18.3

Transcription factor: ZNF491 (zinc finger protein 491)
